positive regulation of T cell receptor signaling pathway
Danio rerio, Gene Ontology annotations

Any process that activates or increases the frequency, rate or extent of signaling pathways initiated by the cross-linking of an antigen receptor on a T cell.

Identifier: GO:0050862
Synonyms: positive regulation of T cell receptor signalling pathway; positive regulation of T lymphocyte receptor signaling pathway; positive regulation of T lymphocyte receptor signalling pathway; positive regulation of T-cell receptor signaling pathway; positive regulation of T-lymphocyte receptor signaling pathway; positive regulation of T-lymphocyte receptor signalling pathway
Parent terms: is a regulation of T cell receptor signaling pathway; is a positive regulation of antigen receptor-mediated signaling pathway
Regulates: positively regulates T cell receptor signaling pathway
Aspect: biological process
Evidence codes: IBA biological aspect of ancestor

Genes annotated directly (1):
- tespa1 (thymocyte expressed, positive selection associated 1): involved in, IBA
